multiple endocrine neoplasia type 2B
Xenopus tropicalis, Alliance of Genome Resources disease annotations

A multiple endocrine neoplasia characterized by medullary thyroid carcinoma, pheochromocytoma, multiple mucosal neuromas and intestinal ganglioneuromas, and often a marfanoid habitus and other skeletal abnormalities.

Identifier: DOID:10016
Synonyms: MEA 2b; MEA IIb; MEN 2b; MEN2b; MEN 3; MEN IIb
Parent terms: is a autosomal dominant disease; is a multiple endocrine neoplasia
Evidence codes: IEA electronic annotation

Associated genes (1):
- ret (ret proto-oncogene): implicated via orthology, IEA based on RET (Hsa), Ret (Dme), Ret (Mmu)
